Polr1a (polymerase (RNA) I polypeptide A)
Mus musculus, RegNetwork

Targets (84):
- Gucy1a2 (guanylate cyclase 1, soluble, alpha 2)
- Taf1b (TATA-box binding protein associated factor, RNA polymerase I, B)
- Adcy1 (adenylate cyclase 1)
- Gtf2h4 (general transcription factor II H, polypeptide 4)
- Gucy1b1 (guanylate cyclase 1, soluble, beta 1)
- Mycn (Mycn proto-oncogene, bHLH transcription factor)
- Nop56 (NOP56 ribonucleoprotein)
- Ercc6 (excision repair cross-complementing rodent repair deficiency, complementation group 6)
- Wdr36 (WD repeat domain 36)
- Gucy1a1 (guanylate cyclase 1, soluble, alpha 1)
- Bop1 (block of proliferation 1)
- Nudt2 (nudix hydrolase 2)
- Polr1c (polymerase (RNA) I polypeptide C)
- Npr2 (natriuretic peptide receptor 2)
- Polr2l (polymerase (RNA) II (DNA directed) polypeptide L)
- Mnat1 (menage a trois 1)
- Rrn3 (RRN3 RNA polymerase I transcription factor homolog (yeast))
- Adcy8 (adenylate cyclase 8)
- Tcf3 (transcription factor 3)
- Gch1 (GTP cyclohydrolase 1)
- Adcy6 (adenylate cyclase 6)
- Polr2e (polymerase (RNA) II (DNA directed) polypeptide E)
- Adcy10 (adenylate cyclase 10)
- Entpd1 (ectonucleoside triphosphate diphosphohydrolase 1)
- Tsr1 (TSR1 20S rRNA accumulation)
- Npr1 (natriuretic peptide receptor 1)
- Polr1b (polymerase (RNA) I polypeptide B)
- Pou2f1 (POU domain, class 2, transcription factor 1)
- Entpd2 (ectonucleoside triphosphate diphosphohydrolase 2)
- Nme6 (NME/NM23 nucleoside diphosphate kinase 6)
- Gar1 (GAR1 ribonucleoprotein)
- Ctcf (CCCTC-binding factor)
- Nme7 (NME/NM23 family member 7)
- Dkc1 (dyskeratosis congenita 1, dyskerin)
- Gtf2h3 (general transcription factor IIH, polypeptide 3)
- Entpd3 (ectonucleoside triphosphate diphosphohydrolase 3)
- Nme4 (NME/NM23 nucleoside diphosphate kinase 4)
- Mocs1 (molybdenum cofactor synthesis 1)
- Ctps1 (cytidine 5'-triphosphate synthase 1)
- Cdk7 (cyclin dependent kinase 7)
- Adcy7 (adenylate cyclase 7)
- Nme1 (NME/NM23 nucleoside diphosphate kinase 1)
- Polr2f (polymerase (RNA) II (DNA directed) polypeptide F)
- Nme3 (NME/NM23 nucleoside diphosphate kinase 3)
- Ccnh (cyclin H)
- Ercc3 (excision repair cross-complementing rodent repair deficiency, complementation group 3)
- Nat10 (N-acetyltransferase 10)
- Ewsr1 (Ewing sarcoma breakpoint region 1)
- Adcy5 (adenylate cyclase 5)
- Ercc2 (excision repair cross-complementing rodent repair deficiency, complementation group 2)
- Ttf1 (transcription termination factor, RNA polymerase I)
- Wdr3 (WD repeat domain 3)
- Bysl (bystin-like)
- Adcy2 (adenylate cyclase 2)
- Adcy9 (adenylate cyclase 9)
- Ak3 (adenylate kinase 3)
- Ntpcr (nucleoside-triphosphatase, cancer-related)
- Pwp2 (PWP2 periodic tryptophan protein homolog (yeast))
- Pcbd1 (pterin 4 alpha carbinolamine dehydratase/dimerization cofactor of hepatocyte nuclear factor 1 alpha (TCF1) 1)
- Gtpbp4 (GTP binding protein 4)
- Polr2h (polymerase (RNA) II (DNA directed) polypeptide H)
- Gucy2f (guanylate cyclase 2f)
- Entpd8 (ectonucleoside triphosphate diphosphohydrolase 8)
- Gucy2e (guanylate cyclase 2e)
- Polr2k (polymerase (RNA) II (DNA directed) polypeptide K)
- Adcy3 (adenylate cyclase 3)
- Nme5 (NME/NM23 family member 5)
- Nop2 (NOP2 nucleolar protein)
- Pnpt1 (polyribonucleotide nucleotidyltransferase 1)
- Itpa (inosine triphosphatase (nucleoside triphosphate pyrophosphatase))
- Gucy2d (guanylate cyclase 2d)
- Mybbp1a (MYB binding protein (P160) 1a)
- Nop58 (NOP58 ribonucleoprotein)
- Polr1h (RNA polymerase I subunit H)
- Adcy4 (adenylate cyclase 4)
- Nip7 (NIP7, nucleolar pre-rRNA processing protein)
- Cavin1 (caveolae associated 1)
- Pkm (pyruvate kinase, muscle)
- Gucy1b2 (guanylate cyclase 1, soluble, beta 2)
- Nme2 (NME/NM23 nucleoside diphosphate kinase 2)
- Ctps2 (cytidine 5'-triphosphate synthase 2)
- Gucy2c (guanylate cyclase 2c)
- Pklr (pyruvate kinase liver and red blood cell)
- Taf1c (TATA-box binding protein associated factor, RNA polymerase I, C)
